Cell type: Microglia cells, Retina
Species: Macaca fascicularis
Database: singleCellBase
Papers: Molecular Classification and Comparative Taxonomics of Foveal and Peripheral Cells in Primate Retina
Tissue: Retina

Markers, PMID 30712875 (8):
- B2M (beta-2-microglobulin)
- C1QA (complement C1q A chain)
- C1QB (complement C1q B chain)
- C1QC (complement C1q C chain)
- CTSS (cathepsin S)
- HEXB (hexosaminidase subunit beta)
- P2RY12 (purinergic receptor P2Y12)
- TMEM119 (transmembrane protein 119)
